# Acrobrachycephaly

Organism: Homo sapiens
Source: Human Phenotype Ontology gene annotations

An abnormality of head shape characterized by the presence of a short, wide head as well as a pointy or conical form of the top of the head owing to premature closure of the coronal and lambdoid sutures.

Genes with this phenotype in their diseases (1):
- FGFR2 (fibroblast growth factor receptor 2): Apert syndrome (ORPHA:87, very frequent); Apert syndrome (OMIM:101200)

Identifier: HP:0004487
Parent terms: is a Brachycephaly
